Organism: Canis lupus familiaris
Source: Gene Ontology annotations
Aspect: biological process
Evidence codes: IEA electronic annotation

Genes annotated directly (1):
- CALCR: involved in, IEA

Further genes annotated to more specific terms (6):
ADM, ADM2, ADM5, IAPP, RAMP1, SCN11A

GO term: calcitonin family receptor signaling pathway
A G protein-coupled receptor signaling pathway initiated by an extracellular member of the calcitonin family (e.g. adrenomedullin, adrenomedullin 2 (intermedin), amylin, calcitonin and calcitonin gene-related peptides (CGRPs)) binding to its receptor on the surface of a target cell, and ending with the regulation of a downstream cellular process.
Identifier: GO:0097646
Synonyms: calcitonin family receptor signalling pathway
Parent terms: is a G protein-coupled receptor signaling pathway
Child terms with annotated genes: amylin receptor signaling pathway (3); calcitonin gene-related peptide receptor signaling pathway (2); adrenomedullin receptor signaling pathway (3)
